Organism: Homo sapiens
Source: miEAA, GO Annotations indirect mature

microRNAs (109):
- hsa-let-7a-5p
- hsa-let-7e-5p
- hsa-miR-1200
- hsa-miR-1227-3p
- hsa-miR-1228-3p
- hsa-miR-1236-3p
- hsa-miR-1238-3p
- hsa-miR-1262
- hsa-miR-1273h-5p
- hsa-miR-1301-3p
- hsa-miR-1303
- hsa-miR-145-5p
- hsa-miR-149-3p
- hsa-miR-1910-3p
- hsa-miR-192-5p
- hsa-miR-193b-3p
- hsa-miR-195-5p
- hsa-miR-2114-3p
- hsa-miR-215-5p
- hsa-miR-216b-3p
- hsa-miR-218-5p
- hsa-miR-26a-5p
- hsa-miR-30b-3p
- hsa-miR-3149
- hsa-miR-3192-5p
- hsa-miR-331-3p
- hsa-miR-34a-5p
- hsa-miR-361-3p
- hsa-miR-3612
- hsa-miR-3679-3p
- hsa-miR-3689a-3p
- hsa-miR-3689b-3p
- hsa-miR-3689c
- hsa-miR-377-3p
- hsa-miR-423-3p
- hsa-miR-4252
- hsa-miR-4267
- hsa-miR-4292
- hsa-miR-4308
- hsa-miR-4324
- hsa-miR-4438
- hsa-miR-455-3p
- hsa-miR-4691-5p
- hsa-miR-4701-3p
- hsa-miR-4722-3p
- hsa-miR-4728-5p
- hsa-miR-4742-3p
- hsa-miR-4756-3p
- hsa-miR-4797-5p
- hsa-miR-501-3p
- hsa-miR-502-3p
- hsa-miR-503-5p
- hsa-miR-508-5p
- hsa-miR-5089-5p
- hsa-miR-5186
- hsa-miR-5193
- hsa-miR-542-3p
- hsa-miR-544b
- hsa-miR-545-3p
- hsa-miR-5588-3p
- hsa-miR-589-3p
- hsa-miR-590-3p
- hsa-miR-598-5p
- hsa-miR-603
- hsa-miR-615-3p
- hsa-miR-619-5p
- hsa-miR-650
- hsa-miR-6504-3p
- hsa-miR-6506-5p
- hsa-miR-6507-3p
- hsa-miR-6511a-5p
- hsa-miR-6512-3p
- hsa-miR-660-3p
- hsa-miR-661
- hsa-miR-670-3p
- hsa-miR-6720-5p
- hsa-miR-6727-3p
- hsa-miR-6734-3p
- hsa-miR-6736-5p
- hsa-miR-6742-3p
- hsa-miR-6747-3p
- hsa-miR-6749-3p
- hsa-miR-6776-5p
- hsa-miR-6779-5p
- hsa-miR-6780a-5p
- hsa-miR-6785-5p
- hsa-miR-6791-3p
- hsa-miR-6791-5p
- hsa-miR-6792-3p
- hsa-miR-6799-5p
- hsa-miR-6807-5p
- hsa-miR-6823-3p
- hsa-miR-6829-3p
- hsa-miR-6849-3p
- hsa-miR-6858-3p
- hsa-miR-6869-5p
- hsa-miR-6872-3p
- hsa-miR-6881-3p
- hsa-miR-6883-5p
- hsa-miR-7106-5p
- hsa-miR-7151-3p
- hsa-miR-766-3p
- hsa-miR-767-5p
- hsa-miR-7977
- hsa-miR-8088
- hsa-miR-8485
- hsa-miR-877-3p
- hsa-miR-9-5p
- hsa-miR-93-5p

microRNA set: membrane assembly (GO:0071709)
